GO term: tRNA aminoacylation
Species: Escherichia coli K-12
Database: Gene Ontology annotations
Description: The chemical reactions and pathways by which the various amino acids become bonded to their corresponding tRNAs. The most common route for synthesis of aminoacyl tRNA is by the formation of an ester bond between the 3'-hydroxyl group of the most 3' adenosine of the tRNA and the alpha carboxylic acid group of an amino acid, usually catalyzed by the cognate aminoacyl-tRNA ligase. A given aminoacyl-tRNA ligase aminoacylates all species of an isoaccepting group of tRNA molecules.
Identifier: GO:0043039
Synonyms: aminoacyl-tRNA biosynthesis; aminoacyl-tRNA biosynthetic process; tRNA charging
Parent terms: is a tRNA metabolic process; is a amino acid activation
Child terms with annotated genes: tRNA aminoacylation for protein translation (25)
Aspect: biological process
Evidence codes: IDA direct assay; IEA electronic annotation

Genes annotated directly (1):
- thrS (threonine--tRNA ligase): acts upstream of or within, IDA PMID:330505 | involved in, IEA

Genes annotated directly: involved in, IEA (5):
alaS, glnS, gltX, gluQ, pheS

Further genes annotated to more specific terms (19):
- argS (arginine--tRNA ligase)
- asnS (asparagine--tRNA ligase)
- aspS (aspartate--tRNA ligase)
- cysS (cysteine--tRNA ligase)
- epmA (EF-P-lysine lysyltransferase)
- glyQ (glycine--tRNA ligase subunit alpha)
- glyS (glycine--tRNA ligase)
- hisS (histidine--tRNA ligase)
- ileS (isoleucine--tRNA ligase)
- leuS (leucine--tRNA ligase)
- lysS (lysine--tRNA ligase)
- lysU (lysyl-tRNA synthetase)
- metG (methionine--tRNA ligase)
- pheT (phenylalanine--tRNA ligase subunit beta)
- proS (proline--tRNA ligase)
- serS (serine--tRNA ligase)
- trpS (tryptophan--tRNA ligase)
- tyrS (tyrosine--tRNA ligase)
- valS (valine--tRNA ligase)
